# UTP15

Organism: Homo sapiens
Source: Enrichr library BioPlex 2017
Set type: proteins that physically interact with the named protein or belong to its complex
Resource: http://bioplex.hms.harvard.edu/

Genes (12):
- C1D (C1D nuclear receptor corepressor)
- CDH5 (cadherin 5)
- CSGALNACT2 (chondroitin sulfate N-acetylgalactosaminyltransferase 2)
- FBL (fibrillarin rRNA 2'-O-methyltransferase)
- LAMP3 (lysosome associated membrane protein 3)
- NLGN3 (neuroligin 3)
- NOL7 (nucleolar protein 7)
- RBM4 (RNA binding motif protein 4)
- TBC1D15 (TBC1 domain family member 15)
- TNFRSF1A (TNF receptor superfamily member 1A)
- UTP4 (UTP4 small subunit processome component)
- ZNF324B (zinc finger protein 324B)
